Organism: Homo sapiens
Source: Enrichr library DSigDB
Set type: genes related to a drug: targets, kinase assay hits, perturbation signatures and literature links
Resource: http://tanlab.ucdenver.edu/DSigDB/DSigDBv1.0/

Genes (17):
- MAPK1 (mitogen-activated protein kinase 1)
- IL6 (interleukin 6)
- CLK3 (CDC like kinase 3)
- MAPK3 (mitogen-activated protein kinase 3)
- RALBP1 (ralA binding protein 1)
- PRKCA (protein kinase C alpha)
- SOD2 (superoxide dismutase 2)
- CDKN1A (cyclin dependent kinase inhibitor 1A)
- PIM1 (Pim-1 proto-oncogene, serine/threonine kinase)
- EGFR (epidermal growth factor receptor)
- AKT1 (AKT serine/threonine kinase 1)
- STK16 (serine/threonine kinase 16)
- SLK (STE20 like kinase)
- PIM2 (Pim-2 proto-oncogene, serine/threonine kinase)
- TNF (tumor necrosis factor)
- CYP19A1 (cytochrome P450 family 19 subfamily A member 1)
- NTS (neurotensin)

Gene set: bisindolylmaleimide iv CTD 00003116
